Organism: Homo sapiens
Source: GenCC gene-disease validity submissions

Genes (1):
- VCAN (versican): moderate (autosomal dominant, Ambry Genetics); definitive (autosomal dominant, ClinGen) PMID:15336497 PMID:16043844; strong (autosomal dominant, Labcorp Genetics (formerly Invitae)) PMID:16043844 PMID:16877430; supportive (autosomal dominant, Orphanet) PMID:20301747; 2 more

Disease: Wagner disease
Identifier: MONDO:0007740
